Organism: Homo sapiens
Source: Harmonizome dataset Pathway Commons Protein-Protein Interactions
Set type: interacting protein
Association: protein-protein associations from low-throughput or high-throughput protein-protein interaction data
Measurement: association by data aggregation

Genes (6):
RBL1, YRDC, UBC, RBL2, TERF2IP, RB1

Gene list: RBBP9
retinoblastoma binding protein 9. The protein encoded by this gene is a retinoblastoma binding protein that may play a role in the regulation of cell proliferation and differentiation. Two alternatively spliced transcript variants of this gene with identical predicted protein products have been reported, one of which is a nonsense-mediated decay candidate. [provided by RefSeq, Jul 2008] (NCBI Entrez Gene Database, 10741)
Link: http://www.ncbi.nlm.nih.gov/gene/10741
